ciliary basal body (GO:0036064)
Mus musculus, miEAA, GO Annotations indirect mature

microRNAs (166):
mmu-let-7b-5p, mmu-miR-101a-3p, mmu-miR-101b-3p, mmu-miR-10a-5p, mmu-miR-10b-5p, mmu-miR-1192, mmu-miR-1194, mmu-miR-1195, mmu-miR-1199-5p, mmu-miR-124-3p, mmu-miR-125a-3p, mmu-miR-126a-3p, mmu-miR-126a-5p, mmu-miR-129-1-3p, mmu-miR-129-2-3p, mmu-miR-1306-5p, mmu-miR-136-5p, mmu-miR-139-5p, mmu-miR-140-5p, mmu-miR-142a-5p, mmu-miR-144-3p, mmu-miR-145a-5p, mmu-miR-149-5p, mmu-miR-150-5p, mmu-miR-155-5p,
mmu-miR-15a-5p, mmu-miR-17-5p, mmu-miR-181a-5p, mmu-miR-182-5p, mmu-miR-1839-5p, mmu-miR-186-5p, mmu-miR-1896, mmu-miR-1903, mmu-miR-190a-5p, mmu-miR-1912-3p, mmu-miR-1930-5p, mmu-miR-1933-3p, mmu-miR-1946a, mmu-miR-1946b, mmu-miR-1948-3p, mmu-miR-1950, mmu-miR-1960, mmu-miR-1971, mmu-miR-1981-5p, mmu-miR-199a-3p, mmu-miR-19b-3p, mmu-miR-203-3p, mmu-miR-214-3p, mmu-miR-223-3p, mmu-miR-24-3p,
mmu-miR-26a-5p, mmu-miR-290a-5p, mmu-miR-292a-5p, mmu-miR-297a-5p, mmu-miR-297b-3p, mmu-miR-298-5p, mmu-miR-29b-1-5p, mmu-miR-301b-3p, mmu-miR-3059-5p, mmu-miR-3060-3p, mmu-miR-3064-5p, mmu-miR-3066-5p, mmu-miR-3078-5p, mmu-miR-3082-3p, mmu-miR-3082-5p, mmu-miR-3083-5p, mmu-miR-3084-3p, mmu-miR-3085-3p, mmu-miR-3086-3p, mmu-miR-3087-3p, mmu-miR-3089-5p, mmu-miR-3094-5p, mmu-miR-30e-5p, mmu-miR-31-5p, mmu-miR-3102-3p,
mmu-miR-3102-5p, mmu-miR-3106-5p, mmu-miR-3110-5p, mmu-miR-324-3p, mmu-miR-329-3p, mmu-miR-337-3p, mmu-miR-339-5p, mmu-miR-340-5p, mmu-miR-342-5p, mmu-miR-344d-3p, mmu-miR-344e-3p, mmu-miR-3470a, mmu-miR-3470b, mmu-miR-3473b, mmu-miR-3473d, mmu-miR-3474, mmu-miR-34a-5p, mmu-miR-34b-5p, mmu-miR-34c-5p, mmu-miR-362-3p, mmu-miR-362-5p, mmu-miR-363-5p, mmu-miR-369-3p, mmu-miR-370-3p, mmu-miR-374b-5p,
mmu-miR-374c-5p, mmu-miR-384-3p, mmu-miR-410-3p, mmu-miR-425-5p, mmu-miR-434-3p, mmu-miR-448-5p, mmu-miR-449a-5p, mmu-miR-449b, mmu-miR-449c-5p, mmu-miR-453, mmu-miR-466a-3p, mmu-miR-466b-3p, mmu-miR-466c-3p, mmu-miR-466d-3p, mmu-miR-466d-5p, mmu-miR-466e-3p, mmu-miR-466f-3p, mmu-miR-466i-3p, mmu-miR-466i-5p, mmu-miR-466k, mmu-miR-466l-3p, mmu-miR-466l-5p, mmu-miR-466m-3p, mmu-miR-466n-3p, mmu-miR-466o-3p,
mmu-miR-466p-3p, mmu-miR-467f, mmu-miR-467g, mmu-miR-468-3p, mmu-miR-470-5p, mmu-miR-495-3p, mmu-miR-509-5p, mmu-miR-5098, mmu-miR-5101, mmu-miR-5107-5p, mmu-miR-5123, mmu-miR-5125, mmu-miR-5127, mmu-miR-5135, mmu-miR-546, mmu-miR-568, mmu-miR-582-5p, mmu-miR-665-3p, mmu-miR-669b-5p, mmu-miR-669f-3p, mmu-miR-669m-3p, mmu-miR-674-5p, mmu-miR-677-5p, mmu-miR-686, mmu-miR-690,
mmu-miR-691, mmu-miR-706, mmu-miR-709, mmu-miR-741-3p, mmu-miR-743a-3p, mmu-miR-743b-3p, mmu-miR-758-3p, mmu-miR-759, mmu-miR-7a-5p, mmu-miR-7b-5p, mmu-miR-804, mmu-miR-871-3p, mmu-miR-875-5p, mmu-miR-876-3p, mmu-miR-876-5p, mmu-miR-9-5p
